Organism: Dictyostelium discoideum
Source: Gene Ontology annotations
Aspect: biological process
Evidence codes: IBA biological aspect of ancestor

Genes annotated directly (1):
- DDB_G0272696 (hypothetical protein): involved in, IBA

Further genes annotated to more specific terms (253):
abcF2, abcG10, abcG11, abcG12, abcG14, abcG15, abcG16, abcG17-1, abcG17-2, abcG18, abcG19, abcG2, abcG21, abcG22, abcG3, abcG4, abcG5, abcG6, abcG7, abcG8, abcG9, abiA, abpA, abpE-1, abpE-2,
acaA, adcB, adcC, adprt1A, adrm1-1, adrm1-2, allC, amiB, ampA, ap1b1, apm3, arpB, atg1, atg5, atg6A, atg6B, atg7, atg8, atg9, bkdB, cadA, cafA, cahA, cap, carA-1,
carA-2, carC, cbpA, cbpE, cdk5, cdk8, cf45-1, chcA, cln3, cmfA, cnrN, comF-1, comF-2, comH, corA, cotC, csaA, csbA, csbC, ctnB, ctxA, ctxB, dagA, darA, Dd5P4,
DDB_G0267532, DDB_G0267942, DDB_G0268168, DDB_G0268866, DDB_G0269162, DDB_G0269670, DDB_G0270410, DDB_G0270760, DDB_G0271288, DDB_G0271538, DDB_G0271904, DDB_G0272038, DDB_G0272949, DDB_G0274643, DDB_G0274743, DDB_G0275081, DDB_G0275179, DDB_G0275815, DDB_G0277071, DDB_G0277237, DDB_G0277245, DDB_G0277257, DDB_G0278393, DDB_G0279427, DDB_G0279487,
DDB_G0279863, DDB_G0280921, DDB_G0280947, DDB_G0281639, DDB_G0281781, DDB_G0281803, DDB_G0282055, DDB_G0283065, DDB_G0283945, DDB_G0284441, DDB_G0284807, DDB_G0287757, DDB_G0288287, DDB_G0289561, DDB_G0289747, DDB_G0290491, DDB_G0291904, DDB_G0292036, DDB_G0292056, DDB_G0292188, DDB_G0293074, DDB_G0293580, DDB_G0304683, DG1105, DG1106,
dia1, dia2, dio3, dmpA, drkD, dscC-1, dscC-2, egeA, eppA, erkA, erkB, gacG, gadB, gefA, gefB, gefH, gnpda1, gpaB, gpaD, gpaE, gpbA, gpgA, grlB, grlC, grlE,
grlL, grlM, gskA, gtaC, gxcA, gxcDD, hbx5-1, hbx5-2, ifkA, ifkB, ifkC, iplA, krsA, krsB, limB, lmcB, lrrA, lst8, lvsB, mekA, mhcA, mip1-1, mip1-2, mpl1, mrps4,
mybB, myoA, myoF, nae1, nagB1, nhe1, padA, pakA, pakB, pakC, pakD, paxB, pdeD, pdkA, pdsA, phdA, phg2, phlp1, piaA, pikA, pikD, PIPkinA, plaA, prkag, psrA,
pten, ptpB, pykA, rac1B, racB, racF2, ragA, ragC, raptor, rasC, rasG, rzpA, sodA, sodC, srfB, srsA, stlA, tgrA1, tgrA2, tgrA3, tgrA4, tgrA5, tgrB1, tgrC1, tgrC2,
tgrC3, tgrC4, tgrC5, tgrD1, tgrG1, tgrH1, tgrI1, tgrI2, tgrI3, tgrK1, tgrK2, tgrL1, tgrO1, tgrO2, tgrO3, tgrO4, tgrP1, tgrQ1, tgrR1, tgrR2, tgrS1, torA, triA, tsuA, vmp1,
vps13F, vps41, yakA

GO term: response to nutrient levels
Any process that results in a change in state or activity of a cell or an organism (in terms of movement, secretion, enzyme production, gene expression, etc.) as a result of a stimulus reflecting the presence, absence, or concentration of nutrients.
Identifier: GO:0031667
Parent terms: is a response to stimulus
Child terms with annotated genes: response to nutrient (37); carbon utilization (2); cellular response to nutrient levels (216); response to starvation (224)
